complement component C3b binding
Sus scrofa, Gene Ontology annotations

Binding to a C3b product of the complement cascade.

Identifier: GO:0001851
Parent terms: is a opsonin binding; is a complement binding
Aspect: molecular function
Evidence codes: IBA biological aspect of ancestor; IEA electronic annotation

Genes annotated directly (2):
- CFH (complement factor H): enables, IBA
- PHB1 (prohibitin 1): enables, IEA
